Organism: Homo sapiens
Source: PanglaoDB
Organ: Brain
Germ layer: Ectoderm

Canonical markers (37):
- NTRK3 (neurotrophic receptor tyrosine kinase 3)
- CREB1 (cAMP responsive element binding protein 1)
- CUL5 (cullin 5)
- YY2 (YY2 transcription factor)
- ROBO1 (roundabout guidance receptor 1)
- HIVEP2 (HIVEP zinc finger 2)
- NEUROG2 (neurogenin 2)
- RAX (retina and anterior neural fold homeobox)
- PCLO (piccolo presynaptic cytomatrix protein)
- PROX1 (prospero homeobox 1)
- SSTR2 (somatostatin receptor 2)
- SLC6A5 (solute carrier family 6 member 5)
- RBFOX3 (RNA binding fox-1 homolog 3)
- RND2 (Rho family GTPase 2)
- PAX6 (paired box 6)
- NTRK1 (neurotrophic receptor tyrosine kinase 1)
- FUT9 (fucosyltransferase 9)
- ASCL1 (achaete-scute family bHLH transcription factor 1)
- TBR1 (T-box brain transcription factor 1)
- LHX6 (LIM homeobox 6)
- POMC (proopiomelanocortin)
- BCL2 (BCL2 apoptosis regulator)
- NES (nestin)
- CUX2 (cut like homeobox 2)
- SOX5 (SRY-box transcription factor 5)
- FOXD2 (forkhead box D2)
- FEZF2 (FEZ family zinc finger 2)
- STIM2 (stromal interaction molecule 2)
- NOTCH1 (notch receptor 1)
- NEUROD1 (neuronal differentiation 1)
- EPHA3 (EPH receptor A3)
- SLC12A5 (solute carrier family 12 member 5)
- ICAM5 (intercellular adhesion molecule 5)
- SLC1A1 (solute carrier family 1 member 1)
- NOTCH3 (notch receptor 3)
- NF1 (neurofibromin 1)
- SYN1 (synapsin I)

Other markers (1):
EPHA7

Cell type: Immature neurons
